GO0000082 g1 s transition of mitotic cell cycle
Rattus norvegicus, miEAA, miRWalk GO mature

microRNAs (21):
rno-miR-1-3p, rno-miR-124-3p, rno-miR-130a-3p, rno-miR-15a-5p, rno-miR-15b-5p, rno-miR-16-5p, rno-miR-208a-3p, rno-miR-221-3p, rno-miR-222-3p, rno-miR-290, rno-miR-29b-3p, rno-miR-30a-5p, rno-miR-30b-5p, rno-miR-30c-5p, rno-miR-30e-5p, rno-miR-31a-5p, rno-miR-322-5p, rno-miR-382-5p, rno-miR-494-3p, rno-miR-499-5p, rno-miR-98-5p
